# Role of phospholipids in phagocytosis

Organism: Homo sapiens
Source: Harmonizome dataset Reactome Pathways 2024
Set type: pathway
Association: protein-pathway associations from curated pathways
Measurement: association by literature curation

Genes (29):
AHCYL1, CD247, CD3G, FCGR1A, FCGR2A, FCGR3A, IGH, IGL, IGLL5, ITPR1, ITPR2, ITPR3, LOC102723407, PIK3CA, PIK3CB, PIK3R1, PIK3R2, PLA2G6, PLCG1, PLCG2, PLD1, PLD2, PLD3, PLD4, PLPP4,
PLPP5, PRKCD, PRKCE, SYK

Link: https://reactome.org/PathwayBrowser/#/R-HSA-2029485
